Gene set: hsa-miR-4742-5p
Species: Homo sapiens
Database: Harmonizome dataset TargetScan Predicted Conserved microRNA Targets
Link: http://www.targetscan.org/cgi-bin/targetscan/vert_70/targetscan.cgi?mirg=hsa-miR-4742-5p
Set type: microRNA
Association: target gene-microRNA associations predicted using conserved miRNA seed sequences
Measurement: association by computational motif search

Genes (453):
PEDS1-UBE2V1, NKIRAS1, NIPAL2, MYCL, PRIMPOL, RAB1A, UBE2V1, SP2, RNF103-CHMP3, DNAJA2, CHMP3, TM2D3, ENO4, ERGIC2, TACC1, NFIX, AKIP1, FLOT1, CSNK1G3, GLRX5, ACTR1B, DOLPP1, IRS2, ANKRD49, ORC5,
PLEKHF2, NDUFA6, STAG2, CREB5, TARDBP, SLC8A2, SEMA3A, TFDP1, MGAT1, VGLL4, PHKA1, NACC2, TIMM10B, TMPRSS4, FOXC1, LIFR, ESYT1, DCLK1, PGK1, WDR3, CEP68, RNASE9, MAB21L2, ACBD5, PABIR3,
RB1CC1, NSF, SEMA4F, TEX2, UBP1, CEP41, GRM5, TP53INP1, PHF2, METTL13, CYRIA, EIF4G2, FRZB, ADAMTS19, LAMP2, NOSTRIN, TNFSF14, MLXIP, AGTRAP, HERC1, HINT1, PTPN11, IRX4, CLTC, GPAM,
PALM2AKAP2, CRACDL, MAOA, MAP2K4, RBBP6, SMCR8, PLEKHB1, SMAD4, AMER3, BLCAP, SORBS2, ELOC, CYB561, SIX3, ATXN7L1, PPP4R4, RPE, RIMS1, YY1, MBD2, MNT, LAMP1, WWTR1, GNL1, TOMM70,
UNC5C, RNF169, KIRREL1, BRD8, TMEM126B, GLCCI1, CDKN1B, MDGA1, DIP2B, SKI, SPRED1, BIN1, PHF14, ZNF518B, FAM8A1, REST, ZMYM3, GRK2, GRIA4, MAPK9, SH2B3, ATP11C, PCGF5, VCL, TP53RK,
GSK3A, CDK12, ZBTB20, MAGI1, VAV3, PCSK1, ACVR1, SLC35F6, USP9Y, TRAF6, ZNF608, ENTREP3, PSME3IP1, RSBN1, RUSC1, IMPG2, PLAAT5, HSBP1, ZFP91, LRIT1, QKI, U2SURP, SINHCAF, TMEM151B, GSK3B,
FLRT2, CSDE1, DCTN2, LRRFIP1, FAM133B, CAPN2, CREB1, ATOH8, FAM174B, MINDY2, KDM7A, LRRC8D, MIEF1, FILIP1L, SCRN1, DHRS9, PRR14L, ATG4A, PRKAR2A, HYOU1, DNM1L, NDST3, PTP4A1, JADE1, MAP3K20,
LPP, MAFB, DPF1, BAGE4, CTTNBP2NL, BAGE5, BAGE2, CORO2A, BAGE3, PCDHA11, PCDHAC1, PCDHA12, ACO2, PCDHAC2, PCDHA1, PCDHA13, ALDH1L2, PCDHA10, QTRT2, PCDHA2, PCDHA3, PCDHA6, PCDHA7, PCDHA4, PCDHA5,
XYLT2, PCDHA8, PCDHA9, ARHGEF39, PDE4B, TAP2, ESR1, SLC16A14, AVEN, UBE4A, CACNA1B, TUBB2B, OTUD7A, FOXO1, LANCL2, SMYD5, TOMM20, BNC2, KDM4A, PCDH1, SLC25A32, KANK1, FBXW7, ITPR2, TMEM248,
JMJD1C, NEO1, TMPPE, GAREM1, CEMIP2, TIPE2, HOXD1, SAMD5, CTNNB1, EPS15, MAP2, SRSF2, LUC7L3, ACTR1A, LRP4, ZEB1, BTBD7, MYPOP, NAA20, SIPA1L2, THSD4, SENP8, RANBP3, NGEF, OSBPL11,
KPNA4, KIF16B, TENT5C, MYSM1, KCMF1, TRA2B, MARCHF6, PODXL, PARP14, SLIT1, RALBP1, ARMCX6, TEAD1, QTMAN, HMGB1, DHX57, PCDH7, KCNE4, MFAP5, PCNX4, TRIM26, DYNLL2, RABEP1, PTPN3, PTMS,
RC3H1, ATRX, JUP, CDS2, LCOR, FAXC, CEP85L, RAI14, ATP2B2, RANBP10, PLEKHA2, TMEM229B, CNKSR2, SRGAP3, TMEM236, RIOX2, ULK2, DOC2A, CSNK2A1, MAP1A, FGF14, ZEB2, FBXO41, SPHK2, MAPKAPK3,
PDGFB, MAP4, HSPA12B, SCN4B, DOCK5, ATP1B2, CEP164, NF2, RMND5A, PTPN7, ATXN7, DDHD2, TMEM178A, LDLR, RPRM, ZNRF1, NKIRAS2, NR4A3, MDN1, NLN, NEDD4, SMG6, PRTG, ZDHHC3, SLITRK4,
AGFG2, TSHZ2, SKP1, KIF3C, ZMAT3, CRTC1, PHLPP2, EIF5A2, RNF144B, UBN2, HMGN2, VMA21, NR2C2, JARID2, XPO4, CSRP1, KAT7, SYN1, PDLIM2, TUSC2, CCSER2, BCL7A, KIF1B, FAM120C, NPAS3,
AXIN1, ARID2, BCL2L15, ABLIM3, ARK2C, HLF, ZNF652, CELF2, FRMPD4, IGSF8, TXNDC5, COPZ1, MON2, SPRYD3, RTL6, AAK1, MLLT6, NPLOC4, SOX11, USP9X, CACNA1E, TLL1, FAM167A, NMNAT2, THSD7A,
LMNA, LONRF2, FBXL20, PLLP, FZD5, TRPS1, STX3, PIK3R1, TTL, TNPO1, CCBE1, CAMTA1, CPM, MCC, KANSL1, NIPA1, SLC39A10, TENT4B, RAP2B, RAB5B, EFNB1, ZC3H12C, PDP1, LOC100130705, DCP2,
CCDC117, KCNN3, TMOD2, MYO5A, CERS6, SLC32A1, NALF2, CALN1, IKZF4, OPCML, AKAP6, HIF1AN, CDIP1, NFYA, PODNL1, ALG9, AP3S2, SIKE1, ARPIN-AP3S2, DGKZ, DIO3, SPRY3, KLF12, WNK3, ZDHHC21,
EVI5, BSDC1, ONECUT2, GIGYF2, NUFIP2, GTPBP1, CSRNP3, SH3TC2, INO80D, RIMS3, PEG10, ANKRD28, ATP2B4, ADCY1, SYNPO2, ZBTB41, TOR1AIP2, RAB11FIP5, ZBTB44, WASF2, PLXNA2, RICTOR, PHOX2B, MLEC, GAB1,
CPLX2, NAV2, CLYBL
